# SHC1

Organism: Homo sapiens
Source: Enrichr library BioPlex 2017
Set type: proteins that physically interact with the named protein or belong to its complex
Resource: http://bioplex.hms.harvard.edu/

Genes (12):
- AMD1 (adenosylmethionine decarboxylase 1)
- AP1B1 (adaptor related protein complex 1 subunit beta 1)
- AP2A1 (adaptor related protein complex 2 subunit alpha 1)
- CDC25C (cell division cycle 25C)
- CORO2B (coronin 2B)
- GAREM1 (GRB2 associated regulator of MAPK1 subtype 1)
- OXT (oxytocin/neurophysin I prepropeptide)
- PEAK1 (pseudopodium enriched atypical kinase 1)
- PTPN12 (protein tyrosine phosphatase non-receptor type 12)
- RASAL2 (RAS protein activator like 2)
- RFFL (ring finger and FYVE like domain containing E3 ubiquitin protein ligase)
- SHC2 (SHC adaptor protein 2)
